# immunological synapse

Organism: Homo sapiens
Source: Harmonizome dataset COMPARTMENTS Text-mining Protein Localization Evidence Scores
Set type: cellular component
Association: protein-cellular component associations from automated text-mining of biomedical literature
Measurement: association by text-mining

An area of close contact between a lymphocyte (T-, B-, or natural killer cell) and a target cell formed through the clustering of particular signaling and adhesion molecules and their associated membrane rafts on both the lymphocyte and the target cell and facilitating activation of the lymphocyte, transfer of membrane from the target cell to the lymphocyte, and in some situations killing of the target cell through release of secretory granules and/or death-pathway ligand-receptor interaction. (Gene Ontology, GO_0001772)

Genes (184):
LCK, CD4, VAV1, LCP2, CTLA4, ICAM1, PRF1, STX11, CD6, FYB1, CD69, ALCAM, CD247, LAT, CRTAM, KLRK1, CD80, EZR, PRKCQ, DCT, DOCK8, CD226, HLA-B, PLCG1, SRC,
GZMB, POM121L2, SKAP1, CD86, CD276, DIABLO, SWAP70, MSN, CARD11, BCL10, ITGAL, UNC13D, RRAS2, TBATA, STXBP2, LCP1, FMNL1, CDC42, GZMA, RAB27A, RDX, CARMIL2, SNX27, MAL, CD40,
PTPRJ, TBC1D10C, CD58, CD200R1L, KCNN4, NFAT5, FSCN1, HLA-E, BTLA, WAS, BCR, CD40LG, DLG1, MAP4K1, CD81, SLAMF1, PTPN3, AKT1, CORO1A, DEF6, CD48, FAT1, PLA2G12A, DBNL, RAC3,
RAC1, MAP4K2, IL2, GNLY, ORAI1, SYTL5, SYK, GLIS2, LAG3, INF2, CNNM2, DOK4, ICAM2, PAG1, TNFSF9, THEMIS, KLRD1, ICAM5, CD209, CDC42SE1, CYTIP, CD2AP, MALT1, FASLG, CDC42SE2,
STX12, MCF2, ICOS, CD9, VAV3, CD82, SOCS6, FYN, CCR5, GRAP2, CCR7, STX7, KIR2DL3, SLAMF6, SDCBP, CD19, VTI1B, HLA-DRB4, ATP6V1B2, ICAM3, WIPF1, SH2D1A, WDR11, FOXP3, CRKL,
ITK, PIK3C2B, VAV2, SYTL2, SYT7, KLRC1, AS3MT, ICOSLG, SPRED1, RRAS, LY9, PDCD1LG2, PLEK, STOML2, UNC119, KIF13B, PDCD6IP, CD84, FMN1, PPP1R9B, HCLS1, UMOD, TRPM7, CTSA, CXCR4,
UNC13B, CD200R1, GRB2, TSG101, HLA-DRB1, ST3GAL1, GIT2, SEMA7A, PRDX1, CD244, HLA-C, GNG8, IGHV3-9, SCRIB, IGLV7-43, SP8, SHPK, BICD2, ULBP1, EBAG9, LGALS8, RILP, DOCK2, PSTPIP1, SH2B3,
SYNE3, STIM1, NRP1, HLA-A, IL4, LYN, CLEC4M, KIR2DL1, GUK1
